Idiopathic Pulmonary Fibrosis
Homo sapiens, miEAA, HMDD precursor

microRNAs (10):
hsa-let-7d hsa-mir-142 hsa-mir-155 hsa-mir-185 hsa-mir-186 hsa-mir-21 hsa-mir-210 hsa-mir-29a hsa-mir-29c hsa-mir-30a
